Organism: Homo sapiens
Source: Probes & Drugs

Targets (15):
- NTRK3 (neurotrophic receptor tyrosine kinase 3): inhibitor
- EPHA3 (EPH receptor A3): inhibitor; biochemical pActivity 9.0
- NTRK2 (neurotrophic receptor tyrosine kinase 2): inhibitor; biochemical pActivity 8.05
- KIT (KIT proto-oncogene, receptor tyrosine kinase): inhibitor; biochemical pActivity 8.22
- PDGFRA (platelet derived growth factor receptor alpha): inhibitor; biochemical pActivity 7.52
- NTRK1 (neurotrophic receptor tyrosine kinase 1): inhibitor; biochemical pActivity 8.3
- MET (MET proto-oncogene, receptor tyrosine kinase): inhibitor; biochemical pActivity 7.7
- RET (ret proto-oncogene): inhibitor
- KDR (kinase insert domain receptor): inhibitor; biochemical pActivity 8.3
- FLT1 (fms related receptor tyrosine kinase 1): inhibitor; biochemical pActivity 8.22
- FLT4 (fms related receptor tyrosine kinase 4): inhibitor; biochemical pActivity 8.7
- FLT3 (fms related receptor tyrosine kinase 3): inhibitor; biochemical pActivity 8.1
- AXL (AXL receptor tyrosine kinase): inhibitor; biochemical pActivity 8.82
- DDR2 (discoidin domain receptor tyrosine kinase 2): inhibitor; biochemical pActivity 9.3
- MERTK (MER proto-oncogene, tyrosine kinase): inhibitor; biochemical pActivity 8.7

Compound: Sitravatinib
